SLC10A2 (Homo sapiens): relations recorded in MSigDB transcription factor motif sets

SLC10A2 has its expression controlled by AR; ESR1; GATA6; HNF1A; JUN; PBX1; PDX1; RFX1.